ZNF474 (zinc finger protein 474)
Homo sapiens, ChEA3 tissue library, all tissues

Content: genes co-expressed with the factor in samples of this tissue

Co-expressed genes (299):
CLXN, RSPH4A, TEKT1, CFAP126, CFAP43, DNAH9, ARMC3, CFAP45, DNAH12, C1orf87, TPPP3, CDHR3, UBXN10, ZBBX, DRC1, DNAAF1, CFAP46, SPEF1, CFAP57, RSPH1, DTHD1, SPAG17, SPAG6, SAXO2, FAM216B,
SNTN, CIBAR2, HYDIN, C7orf57, CIMIP1, DNAH6, LRRC46, DNAH3, MS4A8, CCDC17, ZMYND10, LRRC10B, CAPSL, CIMAP3, LRRC23, LRRC71, DNAI1, SPATA18, C11orf16, CCDC146, ROPN1L, LDLRAD1, FOXJ1, WDR38, DRC3,
CFAP65, VWA3B, FAM81B, DNAI2, RP11-467J12.4, DNAH5, DNAH7, TMEM231, CFAP100, GAS2L2, CFAP52, APOBEC4, ODAD1, FANK1, HOATZ, CFAP157, CFAP206, PLEKHS1, SCGB1A1, STOML3, CETN2, CCDC190, DCDC2B, TUBA4B, DNAH10,
CFAP44, CFAP91, CFAP70, RP1, CCDC78, CXCL17, CCDC33, CR392000.1, TSPAN19, MAP3K19, TSPAN1, ECT2L, TTC29, PLEKHG7, CNGA4, CYP2F1, ERICH3, CFAP90, CYP4B1, DYDC2, CROCC2, LOC102723475, WFDC6, CD164L2, NWD1,
ALDH3B1, DNALI1, ADGB, TEKT2, TMEM232, VWA3A, FHAD1, SLC44A4, CFAP276, C11orf97, ODAD4, SCGB3A1, PRR29, TMEM190, DNAH2, CABCOCO1, BPIFB1, CAPN9, WFDC2, ODAD3, SPAG8, KIF19, DRC7, MORN5, CFAP141,
DYNLRB2, FRMPD2, C6orf118, TEX26, CFAP73, CLIC6, CAPS, TEKT4, ABCA13, AGBL2, ANKRD66, DNAI3, ODAD2, DNAAF3, CRACDL, SPEF2, CFAP77, TTLL9, GSTA2, EFHC1, PIERCE1, SHH, CCDC40, ECRG4, CFAP221,
LRRC43, CFAP263, NHLRC4, AK7, CC2D2A, NEK11, CIMIP2B, DZIP1L, PPIL6, MARCHF10, ENKUR, MDH1B, CACNG6, DRC9, MAPK15, CYP2B7P, CHST9, RFX3, DNAH11, HELT, TTC21A, MUC15, AK8, MSMB, SLC22A4,
CFAP184, SLIT2, CFAP53, SAXO4, CDHR4, CELSR1, NME5, BBOF1, C22orf15, AGR3, CDS1, MLF1, IFT172, CTC-455F18.3, NSUN7, NEK10, OR7E36P, PRDX5, EFHB, CFAP144, CROCC, SPATS1, CCDC187, CCDC39, FAM187A,
SPA17, RP11-569D9.5, DNAJA4, DNAH1, SRD5A2, ADH7, AKAP14, MUC16, RABL2A, DRC10, MORN2, DRC2, ALOX15, BAIAP3, DUOX1, CCDC60, TSPAN3, LRRC18, STK33, ATP2C2, RIBC1, TSNAXIP1, MUC4, DHRS9, ARHGAP39,
RAB36, RFX2, IL5RA, CCDC74B, RSPH10B, SERPINB11, DYNLT4, TOGARAM2, IQUB, MUC5AC, IFT140, SLPI, MUC20, LRGUK, PIH1D2, DYNLT5, DNAL1, IFT57, OSCP1, KCNRG, SCNN1B, TTLL10, TUBB4B, DENND6B, NPHP1,
CYP2A13, TIPE1, DNAI7, DLEC1, OMG, PLEKHA5, AQP3, DNAJB13, MIR9-1HG, LRRIQ1, AQP5, DNAAF8, SRRM1P3, TCTN1, RRAD, GSTA1, OR5P1P, CEP126, CDO1, ALDH3A1, DCDC1, TMEM98, ANKUB1, PTPRT, NANOGP4,
LRP11, ELF3, VSTM2L, DRC12, GSTA3, CCNO, THAP12P7, CKB, SPMIP6, CDH26, RSPH9, ENO4, SEC14L3, DRC5, EEF1A1P20, EFCAB10, DNAAF11, CFAP95, WDR49, KATNIP, BPIFA1, PACRG, LRRC56, CCDC170
